Relations of Homo sapiens VASP in MSigDB transcription factor motif sets, through Pathway Commons

VASP has its expression controlled by BACH2; CRX; EBF2; ELK1; ESRRA; ETS2; GABPA; GABPB2; GATA2; GTF2A1; GTF2A2; ITGAL; JUN; MAFG; MAZ; NFE2; NFE2L1; RORA; SF1; SP1; SPI1; SRF; STAT6; YY1.